# CD4-positive or CD8-positive, alpha-beta T cell lineage commitment

Organism: Mus musculus
Source: Gene Ontology annotations
Aspect: biological process
Evidence codes: IEA electronic annotation; IMP mutant phenotype; ISO sequence orthology

The process in which an immature T cell commits to CD4-positive T cell lineage or the CD8-positive lineage of alpha-beta T cells.

Genes annotated directly (3):
- Braf (B-Raf proto-oncogene, serine/threonine kinase): acts upstream of or within, IMP PMID:18228248
- Cyld (CYLD lysine 63 deubiquitinase): acts upstream of or within, IMP PMID:16501569
- Shh (sonic hedgehog signaling molecule): involved in, IMP PMID:17227833; IEA; ISO

Further genes annotated to more specific terms (18):
Stat3, Tox, Irf4, Tbx21, Il6, Foxp3, Slamf6, Mtor, Bcl2, Otud5, Ly9, Ctsl, Il4, Tgfb1, Spn, Il6ra, Batf, Stat6

Identifier: GO:0043369
Synonyms: CD4-positive or CD8-positive, alpha-beta T lymphocyte lineage commitment; CD4-positive or CD8-positive, alpha-beta T-cell lineage commitment; CD4-positive or CD8-positive, alpha-beta T-lymphocyte lineage commitment; CD4-positive/CD8-positive, alpha-beta T cell lineage commitment
Parent terms: is a T cell lineage commitment; part of positive T cell selection
Child terms with annotated genes: CD4-positive, alpha-beta T cell lineage commitment (17); CD8-positive, alpha-beta T cell lineage commitment (2)
